Organism: Bos taurus
Source: Gene Ontology annotations
Aspect: molecular function
Evidence codes: IEA electronic annotation; ISS sequence or structural similarity

Genes annotated directly (2):
- DXO (decapping exoribonuclease): enables, ISS; IEA
- NUDT16 (nudix hydrolase 16): enables, ISS; IEA

GO term: RNA NAD+-cap (NAD+-forming) hydrolase activity
Catalysis of the reaction: a 5'-end NAD+-phospho-ribonucleoside in mRNA + H2O = a 5'-end phospho-ribonucleoside in mRNA + H+ + NAD+.
Identifier: GO:0110152
Synonyms: RNA NAD-cap (NAD-forming) hydrolase activity
Parent terms: is a hydrolase activity, acting on acid anhydrides, in phosphorus-containing anhydrides; is a catalytic activity, acting on RNA
